Enhancement of the C-reflex
Homo sapiens, Human Phenotype Ontology gene annotations

Increase in amplitude of a long-loop response upon somatosensory evoked potential testing, representing an electrically evoked myoclonic response.

Identifier: HP:0001340
Parent terms: is a Abnormality of somatosensory evoked potentials

Genes with this phenotype in their diseases (4):
- YEATS2 (YEATS domain containing 2): epilepsy, familial adult myoclonic, 4 (OMIM:615127, 11/11)
- STARD7 (StAR related lipid transfer domain containing 7): epilepsy, familial adult myoclonic, 2 (OMIM:607876)
- SAMD12 (sterile alpha motif domain containing 12): epilepsy, familial adult myoclonic, 1 (OMIM:601068, 61/71)
- MARCHF6 (membrane associated ring-CH-type finger 6): familial adult myoclonic epilepsy 3 (OMIM:613608)
